GO term: phosphatidylinositol-3-phosphate phosphatase activity
Species: Aspergillus nidulans FGSC A4
Database: Gene Ontology annotations
Description: Catalysis of the reaction: 1-phosphatidyl-1D-myo-inositol 3-phosphate + H2O = 1-phosphatidyl-1D-myo-inositol + phosphate.
Identifier: GO:0004438
Synonyms: phosphatidylinositol-3-phosphatase activity
Parent terms: is a phosphatidylinositol monophosphate phosphatase activity
Aspect: molecular function
Evidence codes: IEA electronic annotation

Genes annotated directly (1):
- ANIA_03841 (putative phosphoinositide phosphatase (Sac1)): enables, IEA
